# NEURODEVELOPMENTAL DISORDER WITH DYSMORPHIC FACIES AND DISTAL SKELETAL ANOMALIES

Organism: Homo sapiens
Source: Rat Genome Database disease ontology annotations
Evidence codes: IAGP association of genotype and phenotype

A global neurodevelopmental disorder with highly variable features. Common features include dysmorphic facial features with notable eye anomalies, joint hypermobility, and mild skeletal anomalies of the hands and feet.

Genes annotated directly (1):
- ZMIZ1 (zinc finger MIZ-type containing 1): IAGP from ClinVar; IAGP from OMIM; IAGP from ClinVar PMID:25741868; 3 more

Identifier: DOID:9001002
Synonyms: NEDDFSA; ZMIZ1-RELATED CONDITION
Parent terms: is a Facies; is a Neurodevelopmental Disorders; is a Congenital Limb Deformities
